Organism: Homo sapiens
Source: Harmonizome dataset Pathway Commons Protein-Protein Interactions
Set type: interacting protein
Association: protein-protein associations from low-throughput or high-throughput protein-protein interaction data
Measurement: association by data aggregation

Genes (70):
ACTN1, ACTN2, ALPP, ARID1B, ASCC3, ATXN1, ATXN2L, BAG6, BEND3, BIN1, BMI1, CAND1, CCT5, CD247, CHD8, CHGB, CLK3, CUL3, DDB2, DDX6, DHX30, EGFR, G3BP1, GFI1B, GPKOW,
H2BC21, HELZ, HNF4A, HTT, IDH3B, ISG15, KIFBP, LCP1, LRPAP1, MCAT, MDC1, MEIS1, NCOA4, NCOR2, NEDD8, NUFIP2, OGDH, PABPC1, PBXIP1, PLS3, PML, POLR1H, PRKN, RANGAP1, RBFOX1,
RBM33, RLF, SART1, SEM1, SH3GL2, SH3GL3, SH3KBP1, STOM, SUMO1, SUMO2, SUMO3, TARDBP, TDRD7, TSG101, TSLIG3A, TSR1, UBC, VHL, WWOX, ZNF106

Gene set: ATXN2
ataxin 2. The autosomal dominant cerebellar ataxias (ADCA) are a heterogeneous group of neurodegenerative disorders characterized by progressive degeneration of the cerebellum, brain stem and spinal cord. Clinically, ADCA has been divided into three groups: ADCA types I-III. Defects in this gene are the cause of spinocerebellar ataxia type 2 (SCA2). SCA2 belongs to the autosomal dominant cerebellar ataxias type I (ADCA I) which are characterized by cerebellar ataxia in combination with additional clinical features like optic atrophy, ophthalmoplegia, bulbar and extrapyramidal signs, peripheral neuropathy and dementia. SCA2 is caused by expansion of a CAG repeat in the coding region of this gene. This locus has been mapped to chromosome 12, and it has been determined that the diseased allele contains 37-50 CAG repeats, compared to 17-29 in the normal allele. Longer expansions result in earlier onset of the disease. Alternatively spliced transcript variants encoding different isoforms have been identified but their full length sequence has not been determined. [provided by RefSeq, Jan 2010] (NCBI Entrez Gene Database, 6311)
Link: http://www.ncbi.nlm.nih.gov/gene/6311
